Disease: Scoliosis, unspecified
Species: Homo sapiens
Database: DisGeNET, all sources
UMLS: C0036439
Class: Disease or Syndrome

Score 0.3 or more (9):
DLL3, DLL1, ATAD3A, FGFR3, NOTCH1, PAX7, TRAPPC4, SLC10A7, PIGU

Score 0.1 to 0.3 (772):
MMP1, ROBO3, SH3TC2, MECP2, PIEZO2, COL1A1, FXN, STAT3, TGFB1, SELENON, RUNX2, COL1A2, COL3A1, COL5A1, CREBBP, SLC26A2, ELN, EXT1, FBN1, FLNB, LOX, SMAD3, MYF5, PLOD1, PMP22,
PTCH1, PTPN11, RET, RYR1, SHOX, SOX5, SOX9, CCN6, CRLF1, NRXN1, LBX1, ZMYND10, RIN2, CHD7, NGLY1, GJC2, NUS1, ABCB7, ABL1, ACADS, ACTA1, ACTA2, ACTB, ACTG1, ACVR1,
ADAR, AGA, AHSG, AKT1, ABCD1, ALDH3A2, ALX3, BIN1, APC, ABCC6, ARF1, ARL3, ARVCF, ASAH1, RERE, ATP7A, ATR, KIF1A, BDNF, BMPR1B, BRCA1, BRAF, BRCA2, CACNA1C, CAPN1,
CAV1, SERPINH1, CBS, KRIT1, CDC42, CENPE, CFL2, CHRM3, CHRNA1, CHRNG, CLCN4, COL2A1, COL5A2, COL6A1, COL6A2, COL6A3, COL12A1, COMP, COMT, CTBP1, CTNND2, CTSK, DCC, DDX3X, DHCR7,
DKC1, DMD, DNAH5, DPAGT1, DPP6, ATN1, DVL1, DVL3, TOR1A, EFNB1, EMD, EP300, ERCC4, EXT2, EZH2, FANCA, FANCC, FANCD2, FANCE, BPTF, FANCB, FANCF, FANCG, FKTN, GPC4,
FGD1, FGF8, FGF14, FGFR1, FGFR2, FHL1, FOXG1, FOXE3, FLI1, FLII, FLNA, FMR1, FN1, FOS, FUCA1, FZD2, GABRD, GAD1, B4GALNT1, GALNS, GARS1, GAS1, DRC4, GCH1, GFAP,
GFPT1, GJB1, GPC3, GLB1, GLE1, GLI2, GLI3, GNAQ, GP1BB, GRIA3, GRIN1, GRIN2B, GTF2I, BRF1, GUSB, HTT, HNRNPH2, HNRNPK, HNRNPU, HPGD, HRAS, HSD17B4, HSPD1, HSPG2, IDH1,
IDH2, IDUA, IGBP1, IGF2, IHH, INPPL1, SNHG14, IRF6, ITGA7, ITGB6, KCNH1, KCNJ2, KCNJ6, KIF5A, KIF22, KRAS, LAMA2, LAMB2, LETM1, LFNG, LIFR, LIG4, LIMK1, LMNA, LMX1B,
LRP4, MAP1B, MAT2A, MEIS2, MEOX1, MMP13, MPL, MPV17, MPZ, MRE11, MTM1, MUSK, MYH3, MYH7, MYH11, MYLK, MYOD1, NDN, NDP, NEB, NEU1, NFIX, TONSL, NODAL, NONO,
NOTCH2, NOTCH3, NPHP1, NPR2, NRAS, ROR2, DDR2, NUP88, OCRL, P4HB, PARN, PAX3, PAX6, PCNT, PCYT1A, PDE4D, ENPP1, PEX6, PGM3, PIK3C2A, PIK3CA, PLOD2, PODXL, POLA1, POLD1,
POLE, POR, PPARG, PPIB, PRKAR1A, PRKD1, PRKG1, MAP2K1, MAP2K2, PRPS1, MASP1, PSMD12, PTEN, PYCR1, ALDH18A1, RAC1, RAD51, RAD51C, RAF1, RAP1A, RAP1B, RAPSN, RASA2, RBBP8, DPF2,
RFC2, RIT1, RMRP, RPGR, RPL10, RPL11, RPS6KA3, RRAS, RREB1, SBF1, SDHB, SDHC, SDHD, TRAPPC2, SFRP4, SGCG, SHH, SIX3, SKI, SLC6A3, SLC16A2, SLCO2A1, SMARCA2, SMARCA4, SMARCB1,
SMARCC2, SMARCE1, SMS, SNRPB, SNRPN, SON, SOS1, SOS2, SOX4, SOX11, SPAG1, SPARC, SPG7, SRP54, SRY, SSR4, CDKL5, VAMP1, SYT1, MAP3K7, TBX1, TBCD, TBCE, TBX2, TBX5,
TBX6, TCF4, TCF20, CRIPTO, TERC, TERT, TGFB2, TGFB3, TGFBR1, TGFBR2, TGIF1, TK2, TNNI2, TNNT3, TPM2, TPM3, TRIO, TRPS1, TTN, TTPA, HIRA, TWIST1, UBA1, UBE3A, UFD1,
SLC35A2, KDM6A, VDR, CLIP2, WHCR, NSD2, NELFA, WNT1, WNT5A, WT1, XRCC2, YWHAG, ZIC2, MKRN3, ALMS1, MFAP5, KMT2D, HMGA2, GAN, GDF5, LZTR1, USP9X, RBM10, NAA10, LAGE3,
ARID1A, COLQ, TRRAP, CDC45, LTBP4, GNPAT, CUL4B, OFD1, KCNAB2, IKBKG, ELP1, DEGS1, CASK, CDK13, DCHS1, PTCH2, DNAH11, EED, BANF1, DPM2, SYNJ1, MCM3AP, MTMR2, AP1S2, CACNA1G,
HERC2, HERC1, FOXH1, PLOD3, BAZ1B, SEMA5A, AIFM1, CTDP1, LARGE1, TRIP11, TRIP4, LONP1, COG1, RECQL4, CYP7B1, ECEL1, CHST3, PIGL, TBX4, ADAMTS2, BAG3, GABBR2, GTF2IRD1, GOSR2, GDF3,
SEC24C, SEMA3E, CEP104, KMT2B, TMEM94, PIEZO1, KIAA0586, PTDSS1, CUL7, DNAJC6, RUSC2, SEC24D, WASHC5, MFN2, RBM8A, MED12, SLC12A6, GNE, HUWE1, PQBP1, MKRN3-AS1, ATP6AP2, CD96, SF3B4, TRAIP,
APC2, CCNO, KLHL41, MAD2L2, PIBF1, SLC9A6, SEC23B, SEC23A, CRTAP, FBLN5, DEAF1, RNASEH2A, AGPAT2, ARFGEF2, COLEC10, POMT1, EBP, PLK4, STAG2, RAI1, CPLX1, KCNQ1OT1, TLK2, PRDM5, POLR3A,
ERLIN2, PDCD10, TREX1, RNF13, MRAS, PUF60, RAB3GAP1, RAB18, DKK1, CEP152, ZNF292, EMC1, ZNF423, IQSEC2, PHF8, MAPK8IP3, PMPCA, SYNE2, EXOC6B, KATNIP, BICD2, RPGRIP1L, NEDD4L, SYNE1, OBSL1,
SLC35A3, TGDS, SUZ12, SLC39A14, KAT6B, CLCF1, ATP6V0A2, LEMD3, DNAAF11, NPAP1, FLRT1, RAB3GAP2, SAMHD1, SIN3A, SH2B1, DNAH1, CNTNAP2, AUTS2, ZBTB20, PHGDH, B3GAT3, TINF2, HSPB8, BSCL2, TBL2,
DNAI1, B9D1, STK36, TUBGCP4, PGAP2, CCDC22, FLVCR1, SETD2, UBE2T, ANKRD11, STRN4, GMPPB, POMT2, SLC25A24, PSAT1, RRM2B, CHST11, NSDHL, CDON, ATL1, YARS2, NDUFAF1, TRAPPC12, ZDHHC9, SBDS,
TMEM216, NME8, DACT1, MBTPS2, TMEM138, LARP7, PIGT, OTUD6B, SUFU, RAB23, RTEL1, INPP5K, MAP3K20, FGFRL1, GDAP1, TMCO1, MAGEL2, GTPBP2, P4HTM, HYDIN, AHI1, DYM, SAMD9, APTX, BCOR,
NSUN2, NCAPG2, MKS1, DNAAF5, RNF125, CCDC40, FANCL, ODAD2, WRAP53, MSTO1, RFWD3, DNAAF2, SETD5, FANCI, ASXL2, VPS53, UFSP2, NOP10, FOXRED1, PIGV, NHP2, PACS1, IARS2, ERMARD, CPAP,
ZC4H2, NDUFA12, ALG1, LMOD3, INPP5E, CFAP298, RARS2, SALL4, ADGRG6, PLEKHG5, SHROOM4, ARID1B, HACE1, CC2D2A, ALS2, FANCM, GBA2, PRX, SPTBN4, PRUNE1, TRPV4, SLC5A7, FKBP10, TRAPPC11, PRDM16,
XYLT1, IFIH1, P3H1, NSD1, NXN, SIL1, DNAI2, KLC2, PORCN, TMEM237, UPF3B, CPLANE1, COLEC11, FKRP, GNPTAB, TMEM43, TMEM231, TCTN1, RNASEH2B, EFL1, FAT4, ROGDI, USB1, DYNC2H1, TBL1XR1,
PALB2, TTC21B, CSPP1, TCTN2, CTC1, CEP290, FUZ, ARMC9, PUS1, ASXL3, DDHD1, SLC2A10, ADAMTS10, VANGL1, DDX59, ODAD4, DNAL1, CCM2, RSPH3, CCDC8, BRIP1, ATRIP, RNASEH2C, ANTXR1, POMK,
PHF6, COG8, SLX4, MEGF10, NKX6-2, GNPTG, ZNF469, MYPN, HES7, HYCC1, PIGO, LMNB2, DISP1, PIGY, CFAP300, COL27A1, ALG2, TUBGCP6, DRC2, RSPH1, KLC4, SLC25A46, TMEM67, NEK9, GORAB,
DRC1, MARS2, PGAP3, ODAD1, CEP41, NACC1, CHST14, SLC52A3, LRRC56, ODAD3, SP7, FGD4, DNAAF1, CANT1, B3GALT6, TBC1D20, DNAJC21, RIPPLY2, NDUFAF6, DNAAF6, AMER1, RSS, A2ML1, B3GLCT, PWAR1,
MESP2, CCBE1, ARL6IP6, CEP120, VPS13B, FAM120AOS, TMTC3, DNAAF4, SGMS2, ARX, ASXL1, ARID2, ALG14, ARL13B, FLCN, ANO5, HYLS1, JMJD1C, RSPH9, GAS2L2, RNASEH1, NALCN, H19, KANSL1, PIGW,
CAVIN1, DOK7, SH3PXD2B, SNORD115-1, CCDC39, MCIDAS, RSPH4A, DNAAF3, DNAJB13, DNAAF19, MYMK, KBTBD13, GDF6, LBX1-AS1, ALG11, PWRN1, SNORD116-1, KLLN, TTN-AS1, LINC02294, CHL1-AS2, EMC1-AS1

Score below 0.1, mostly text-mined (69):
IS1 AR GH1 TP63 EOS FBN2 LRP2 MMP3 MCF2L IH ACR ACTN3 ACAN ATP2A2 ATP2A3 ATP2B4 BGLAP CAPN3 RUNX1 CD38 CHD2 CHI3L1 CRP CSF1R EGR2
ESR1 F9 EFEMP1 FGF2 FOXC2 GATA6 GHR HGF HTC2 IL1B IL6 KRT8 LEP MATN1 MT1A MTNR1A NTF3 NTRK1 SERPINA1 PRL TAS2R38 CCL2 CX3CL1 SGCA SMN1
SMN2 SPAST TPH1 ZIC1 TUBA1A CCDC6 FGF23 UBL4A DYSF BFSP2 TNFSF11 SATB2 REM1 ASH1L KIF6 TUBB2B PLF KRT8P3 LINC00649
